Structure: ADFR
Species: Pristionchus pacificus
Database: WormBase anatomy annotations
Description: Amphid neuron, prob. chemosensory
Identifier: WBbt:0003999
Parent terms: is a lateral ganglion right neuron; is a ADF; is a head neuron; is a embryonic cell; part of amphid right sensillum

Genes expressed here (1):
- Ppa-tph-1: WBPaper00053031
